Organism: Homo sapiens
Source: Harmonizome dataset DrugBank Drug Targets
Set type: drug
Association: protein-drug associations by manual literature curation
Measurement: association by literature curation

Genes (13):
- CYP3A5 (cytochrome P450 family 3 subfamily A member 5)
- HMGCR (3-hydroxy-3-methylglutaryl-CoA reductase)
- CYP3A7 (cytochrome P450 family 3 subfamily A member 7)
- ABCB1 (ATP binding cassette subfamily B member 1)
- CYP3A4 (cytochrome P450 family 3 subfamily A member 4)
- CYP2C8 (cytochrome P450 family 2 subfamily C member 8)
- CYP2B6 (cytochrome P450 family 2 subfamily B member 6)
- ABCC2 (ATP binding cassette subfamily C member 2)
- CYP2C9 (cytochrome P450 family 2 subfamily C member 9)
- CYP2C19 (cytochrome P450 family 2 subfamily C member 19)
- ABCG2 (ATP binding cassette subfamily G member 2 (JR blood group))
- CYP2D6 (cytochrome P450 family 2 subfamily D member 6 (gene/pseudogene))
- SLCO1B1 (solute carrier organic anion transporter family member 1B1)

Gene list: Cerivastatin
(3R,5S)-3,5-dihydroxyhept-6-enoic acid in which the (7E)-hydrogen is substituted by a 4-(4-fluorophenyl)-2,6-diisopropyl-5-(methoxymethyl)pyridin-3-yl group. Formerly used (as its sodium salt) to lower cholesterol and prevent cardiovascular disease, it was withdrawn from the market worldwide in 2001 following reports of a severe form of muscle toxicity. (Chemical Entities of Biological Interest Ontology, CHEBI_3558)
Link: http://www.drugbank.ca/drugs/DB00439
